Transcription factor: DMRT2 (doublesex and mab-3 related transcription factor 2)
Species: Homo sapiens
Database: ChEA3, GTEx co-expression library
Content: the 300 genes whose expression follows the factor's most closely across GTEx samples

Co-expressed genes (300):
ATP6V0D2, FOXI1, CLCNKB, TMEM213, CDH16, NPHS2, AQP6, ATP6V1G3, TMEM52B, SLC4A9, KL, SLC12A3, KCNJ1, BSND, PTH1R, PAX2, SLC22A8, SLC22A11, TMEM174, LINC01788, ATP6V0A4, SLC22A2, SLC5A2, TMEM72, SLC22A6,
LINC02274, SLC34A1, EMX1, FXYD2, SMIM32, MCCD1, LINC01320, PODXL, PSKH2, ATP6V1B1, REN, HOXD8, LY6L, SLC13A3, LINC01874, PDZK1, SLC17A3, CYS1, NAT8, AQP2, MIOX, CLTRN, CLEC18C, NPHS1, SLC22A12,
CCDC198, CRYAA, TRPV5, FXYD4, BKGD, RBP5, KAAG1, TMEM246-AS1, FAM3D-AS1, LINC01020, CUBN, SLC17A1, PTPRO, CLDN16, TRPC7-AS2, SLC5A10, LINC00871, SLC5A12, LINC00845, AGMAT, PDZK1IP1, FMO1, CTSL3P, CALB1, TMEM101,
TMEM207, SPP1, TINAG, LINC02294, SLC6A13, UMOD, CASR, BBOX1, SIM1, LINC00839, SYCP2L, DUSP9, RHBG, LINC02275, GPD1, CLEC18B, DCDC2, PPP1R1A, LINC01671, PAX1, SLC36A2, KCP, GATA3-AS1, PTH, SLC34A3,
GCM2, EMCN, CA12, SEMA3G, HSD11B2, RNF212B, ZDHHC6, SUCLG1, OGDHL, LINC01697, LRP2, DDC, GPR32, SLC47A2, HOXB7, CMBL, CLNK, SCRN2, ACY1, LINC01762, PRODH2, ADGRF5, ASS1, SLC16A4, TMC3,
G0S2, HOXB6, PLIN1, PLAAT3, PKHD1, ECHS1, BPHL, DOCK8-AS1, LAMTOR5, LINC01159, LINC00645, HOXD1, LINC01928, LRRC32, HAVCR1, SLC6A18, MOCS1, FOXI2, SLC22A13, RAPGEF3, CLCNKA, CRYL1, PEPD, PTH2R, SIK2,
IL17RB, ALDH4A1, GHR, PPARG, ITGB6, HOXC9, LIPE, SLC7A13, LINC02237, UGT2B7, CYP27B1, PFKFB3, PLIN4, CDH6, FZD4, LHFPL3-AS2, ARHGEF15, DAB2, PTGER3, CLEC1A, SHROOM4, PNPLA2, KIF12, CLCN5, HOXD3,
CHRM3-AS1, CCDC86, PEX19, FIGNL2, PAQR5, AGXT2, LINC01239, GDF15, LVRN, SCN4A, SLC66A1LP, TMEM37, AQP7, SLC19A3, C19orf12, AFAP1L1, LINC01739, DEFB1, NYX, CIDEC, ADGRL4, FAM162B, TEK, FAM89A, CYP24A1,
GSC, STARD8, TRARG1, ECHDC1, ROBO4, PTGER1, CD300LG, LIPE-AS1, ARHGAP29, VKORC1L1, SSC4D, RAMP3, NOTCH4, HOXC-AS2, ACY3, PCAT19, CDH5, COL18A1-AS1, TLN2, NEURL2, DEFB127, ACACB, SMIM34, ST6GALNAC3, CD36,
ADAMTS9-AS1, FGD5, PFKFB1, GLYAT, DNAH11, SLC13A1, C11orf52, AIF1L, LINC00410, SPAAR, DOCK6, BSPRY, GPC3, TNMD, ACVR1C, LYG1, CLDN5, NOSTRIN, CNDP2, CLDN2, SNX29, GFRAL, FABP4, NRIP1, GYG2,
TRHDE-AS1, WWP1, EGOT, PALMD, FAM241A, CYB5A, RBP7, RAMP2, WNT8B, ADIPOQ-AS1, MSRA, PDGFB, AIFM2, EIF4EBP2, DHDH, MMRN2, LINC02212, MYMX, KLHDC7A, LINC00626, LGALS12, LPL, ELMOD3, EGFLAM, KANK3,
UGT3A1, VAMP5, CIDEA, HOXC-AS1, ADIPOQ, FCAMR, TMEM132C, RERG-AS1, GPR4, LDB2, BMP6, ENAM, PRKAB1, CLDN8, BCL6B, HOXC10, SLC3A1, HIBADH, SLC16A5, BTNL9, LINC01593, COX14, TIE1, DLL4, LTAP1
